Organism: Saccharomyces cerevisiae S288C
Source: Alliance of Genome Resources disease annotations
Evidence codes: IEA electronic annotation

Associated genes (1):
- IME2 (protein kinase IME2): implicated via orthology, IEA based on CILK1 (Hsa), Cilk1 (Mmu)

Disease: endocrine-cerebro-osteodysplasia syndrome
A syndrome that is characterized by multiple congenital defects in endocrine, cerebral, and skeletal systems leading to neonatal mortality; it has material basis in mutation in the gene encoding intestinal cell kinase.
Identifier: DOID:0060641
Synonyms: ECO; ECO syndrome; endocrine-cerebroosteodysplasia
Parent terms: is a autosomal recessive disease; is a syndrome; is a endocrine system disease; is a central nervous system disease
